Relations of Homo sapiens SNRNP40 in curated interaction databases, through Pathway Commons

SNRNP40 interacts with AAR2 (IntAct/BioGRID) [PMID 28514442, 28515276, 28561026, 33961781]; AASDH (BioGRID) [PMID 37689310]; AATF (BioGRID) [PMID 37689310]; ACACA (BioGRID) [PMID 37689310]; ACACB (BioGRID) [PMID 37689310]; ACIN1 (BioGRID) [PMID 37689310]; ACP5 (IntAct/HPRD) [PMID 16169070]; ACTC1 (BioGRID) [PMID 30890647]; ADAT1 (BioGRID) [PMID 37689310]; ADNP2 (BioGRID) [PMID 37689310]; AGGF1 (BioGRID) [PMID 37689310]; AHCTF1 (BioGRID) [PMID 37689310]; AHDC1 (BioGRID) [PMID 37689310]; AIP (BioGRID) [PMID 37689310]; AKAP17A (BioGRID) [PMID 37689310]; AKAP8 (BioGRID) [PMID 37689310]; APP (BioGRID) [PMID 21832049]; AQR (IntAct/BioGRID) [PMID 26186194, 28502770, 33961781]; ARID1A (BioGRID) [PMID 37689310]; ARID1B (BioGRID) [PMID 37689310]; ARID2 (BioGRID) [PMID 37689310]; ARID3B (BioGRID) [PMID 37689310]; ARMC7 (IntAct) [PMID 33509932]; ARNT (BioGRID) [PMID 37689310]; ASF1B (BioGRID) [PMID 37689310].
SNRNP40 interacts with ATAD2 (BioGRID) [PMID 37689310]; ATAD2B (BioGRID) [PMID 37689310]; ATAD5 (BioGRID) [PMID 37689310]; ATF1 (BioGRID) [PMID 35271311, 37689310]; ATG13 (BioGRID) [PMID 35271311]; ATN1 (BioGRID) [PMID 37689310]; ATXN1 (IntAct) [PMID 32814053]; ATXN1L (BioGRID) [PMID 37689310]; BAZ2A (BioGRID) [PMID 37689310]; BAZ2B (BioGRID) [PMID 37689310]; BCAS2 (IntAct/BioGRID) [PMID 28502770, 33961781, 37689310]; BCL9 (BioGRID) [PMID 37689310]; BCL9L (BioGRID) [PMID 37689310]; BCLAF1 (BioGRID) [PMID 37689310]; BCOR (BioGRID) [PMID 37689310]; BEND3 (BioGRID) [PMID 37689310]; BIRC3 (BioGRID) [PMID 30948266]; BLM (BioGRID) [PMID 37689310]; BMS1 (BioGRID) [PMID 37689310]; BOP1 (BioGRID) [PMID 37689310]; BRCA1 (BioGRID) [PMID 37689310]; BRCA2 (BioGRID) [PMID 37689310]; BRD4 (BioGRID) [PMID 32416067]; BRIP1 (BioGRID) [PMID 37689310]; BUD13 (IntAct/BioGRID) [PMID 33509932, 37689310].
SNRNP40 interacts with BUD31 (IntAct) [PMID 28502770]; BZW1 (BioGRID) [PMID 35831314]; C1orf35 (BioGRID) [PMID 37689310]; C2orf49 (BioGRID) [PMID 37689310]; C9orf78 (BioGRID) [PMID 35241646, 37689310]; CACTIN (BioGRID) [PMID 37689310]; CASC3 (IntAct) [PMID 28502770]; CASP8AP2 (BioGRID) [PMID 37689310]; CBLL1 (BioGRID) [PMID 37689310]; CBX2 (BioGRID) [PMID 37689310]; CBX8 (BioGRID) [PMID 37689310]; CCAR1 (BioGRID) [PMID 37689310]; CCAR2 (BioGRID) [PMID 37689310]; CCDC12 (IntAct/BioGRID) [PMID 26186194, 28514442, 33961781, 37689310]; CCND1 (BioGRID) [PMID 21654808]; CCNF (BioGRID) [PMID 33729478]; CCNT2 (BioGRID) [PMID 37689310]; CCT2 (BioGRID) [PMID 37689310]; CCT5 (BioGRID) [PMID 37689310]; CCT6A (BioGRID) [PMID 37689310]; CCT8 (BioGRID) [PMID 37689310]; CD2BP2 (IntAct/BioGRID) [PMID 17353931, 22939629, 26186194, 28514442, 28561026, 33961781 and 2 more]; CDC40 (IntAct/BioGRID) [PMID 28502770, 33961781, 37689310]; CDC5L (IntAct/BioGRID) [PMID 20467437, 28502770, 29395067, 33509932, 33961781, 37689310]; CDCA2 (BioGRID) [PMID 37689310].
SNRNP40 interacts with CDK11B (BioGRID) [PMID 37689310]; CDK12 (BioGRID) [PMID 37689310]; CDKN2AIP (BioGRID) [PMID 37689310]; CDYL (BioGRID) [PMID 37689310]; CEBPZ (BioGRID) [PMID 37689310]; CENPC (BioGRID) [PMID 37689310]; CENPT (BioGRID) [PMID 37689310]; CHD1 (BioGRID) [PMID 37689310]; CHD3 (BioGRID) [PMID 26344197, 37689310]; CHERP (BioGRID) [PMID 37689310]; CHTF18 (BioGRID) [PMID 37689310]; CIT (BioGRID) [PMID 31586073]; CIZ1 (BioGRID) [PMID 37689310]; CLASRP (BioGRID) [PMID 37689310]; CLTC (BioGRID) [PMID 37689310]; COIL (BioGRID) [PMID 37689310]; COPS2 (BioGRID) [PMID 35831314]; COPS4 (BioGRID) [PMID 35831314]; COPS5 (BioGRID) [PMID 35831314]; CPSF6 (BioGRID) [PMID 35271311]; CPSF7 (BioGRID) [PMID 37689310]; CRIPT (IntAct) [PMID 33509932]; CRNKL1 (IntAct/BioGRID) [PMID 26344197, 28502770, 33509932, 33961781, 37689310]; CSTF3 (BioGRID) [PMID 37689310]; CTCF (BioGRID) [PMID 37689310].
SNRNP40 interacts with CTNNBL1 (BioGRID) [PMID 37689310]; CUL4A (IntAct/BioGRID) [PMID 17041588, 35831314]; CUL4B (IntAct/BioGRID) [PMID 17041588]; CUL7 (BioGRID) [PMID 24711643]; CUL9 (BioGRID) [PMID 31343991]; CWC15 (IntAct/BioGRID) [PMID 28502770, 33509932, 37689310]; CWC22 (IntAct/BioGRID) [PMID 28502770, 33509932, 37689310]; CWC27 (IntAct) [PMID 33509932]; CWF19L2 (BioGRID) [PMID 33961781, 37689310]; DAZAP1 (BioGRID) [PMID 37689310]; DDB1 (IntAct/BioGRID) [PMID 17041588, 35831314, 37689310]; DDR1 (IntAct/BioGRID/HPRD) [PMID 16169070]; DDX17 (BioGRID) [PMID 37689310]; DDX18 (BioGRID) [PMID 37689310]; DDX21 (BioGRID) [PMID 35271311, 37689310]; DDX23 (IntAct/BioGRID) [PMID 9774689, 26186194, 28514442, 33961781, 35271311, 37689310]; DDX24 (BioGRID) [PMID 37689310]; DDX27 (BioGRID) [PMID 37689310]; DDX31 (BioGRID) [PMID 37689310]; DDX41 (IntAct/BioGRID) [PMID 25920683, 37689310]; DDX5 (BioGRID) [PMID 37689310]; DDX50 (BioGRID) [PMID 37689310]; DDX52 (BioGRID) [PMID 37689310]; DDX56 (BioGRID) [PMID 37689310]; DHX16 (IntAct/BioGRID) [PMID 2479028, 33509932, 37689310].
SNRNP40 interacts with DHX35 (BioGRID) [PMID 33961781]; DHX38 (IntAct/BioGRID) [PMID 26186194, 28514442, 33961781]; DHX8 (IntAct/BioGRID) [PMID 28502770, 37689310]; DKC1 (BioGRID) [PMID 37689310]; DNAJC17 (BioGRID) [PMID 33957083, 37689310]; DNTTIP2 (BioGRID) [PMID 37689310]; DOT1L (BioGRID) [PMID 35850772]; DSG1 (BioGRID) [PMID 37689310]; DUS2 (BioGRID) [PMID 37689310]; DVL1 (BioGRID) [PMID 37689310]; E2F1 (BIND) [PMID 12808131]; EBNA1BP2 (BioGRID) [PMID 37689310]; ECD (IntAct/BioGRID) [PMID 26186194, 28514442, 28561026, 33961781]; ECT2 (BioGRID) [PMID 31586073]; EFTUD2 (IntAct/BioGRID/HPRD) [PMID 9774689, 10788320, 16723661, 17353931, 26186194, 26344197 and 8 more]; EIF4A3 (IntAct/BioGRID) [PMID 23084401, 28502770]; EIF4ENIF1 (BioGRID) [PMID 34133714]; ELAVL1 (BioGRID) [PMID 19322201]; ELF1 (BioGRID) [PMID 37689310]; EMSY (BioGRID) [PMID 37689310]; EP400 (BioGRID) [PMID 37689310]; EPB41L2 (IntAct/BioGRID) [PMID 30021884]; ESPN (BioGRID) [PMID 37689310]; ESS2 (BioGRID) [PMID 37689310]; ETV6 (BioGRID) [PMID 37689310].
SNRNP40 interacts with EWSR1 (BioGRID) [PMID 37689310]; EYA3 (BioGRID) [PMID 37689310]; FANCI (BioGRID) [PMID 37689310]; FBL (BioGRID) [PMID 37689310]; FBXW8 (BioGRID) [PMID 31343991]; FIGN (BioGRID) [PMID 37689310]; FLNA (BioGRID) [PMID 37689310]; FOXC1 (BioGRID) [PMID 34551306]; FSCN1 (BioGRID) [PMID 37689310]; FTSJ3 (BioGRID) [PMID 37689310]; FUBP1 (BioGRID) [PMID 37689310]; FUS (BioGRID) [PMID 35271311, 37689310]; FYN (IntAct/BioGRID) [PMID 31980649]; FZR1 (BioGRID) [PMID 33306668]; G3BP2 (BioGRID) [PMID 35831314]; GAPDH (BioGRID) [PMID 37689310]; GATAD2A (BioGRID) [PMID 37689310]; GCFC2 (BioGRID) [PMID 37689310]; GFAP (IntAct) [PMID 32814053]; GMEB2 (BioGRID) [PMID 37689310]; GNL2 (BioGRID) [PMID 37689310]; GNL3 (BioGRID) [PMID 37689310]; GON4L (BioGRID) [PMID 37689310]; GPALPP1 (BioGRID) [PMID 37689310]; GPATCH1 (BioGRID) [PMID 33961781, 37689310].
SNRNP40 interacts with GPATCH4 (BioGRID) [PMID 37689310]; GPATCH8 (BioGRID) [PMID 37689310]; GPBP1L1 (BioGRID) [PMID 33961781]; GPKOW (IntAct) [PMID 33509932]; GPS1 (BioGRID) [PMID 35831314]; GRN (IntAct) [PMID 32814053]; GRWD1 (IntAct) [PMID 17041588]; GSE1 (BioGRID) [PMID 37689310]; GTF2F1 (BioGRID) [PMID 37689310]; H1-2 (BioGRID) [PMID 37689310]; H1-4 (BioGRID) [PMID 37689310]; H2AC18 (BioGRID) [PMID 37689310]; H2AC19 (BioGRID) [PMID 37689310]; H4C1 (BioGRID) [PMID 30804502, 37689310]; H4C11 (BioGRID) [PMID 30804502, 37689310]; H4C12 (BioGRID) [PMID 30804502, 37689310]; H4C13 (BioGRID) [PMID 30804502, 37689310]; H4C14 (BioGRID) [PMID 30804502, 37689310]; H4C15 (BioGRID) [PMID 30804502, 37689310]; H4C16 (BioGRID) [PMID 30804502, 37689310]; H4C2 (BioGRID) [PMID 30804502, 37689310]; H4C3 (BioGRID) [PMID 30804502, 37689310]; H4C4 (BioGRID) [PMID 30804502, 37689310]; H4C5 (BioGRID) [PMID 30804502, 37689310]; H4C6 (BioGRID) [PMID 30804502, 37689310].
SNRNP40 interacts with H4C8 (BioGRID) [PMID 30804502, 37689310]; H4C9 (BioGRID) [PMID 30804502, 37689310]; HDAC2 (BioGRID) [PMID 37689310]; HDGFL2 (IntAct/BioGRID) [PMID 30021884]; HDLBP (BioGRID) [PMID 36244648]; HEATR1 (BioGRID) [PMID 37689310]; HEXIM1 (BioGRID) [PMID 37689310]; HIVEP1 (BioGRID) [PMID 37689310]; HLTF (BioGRID) [PMID 37689310]; HMCES (BioGRID) [PMID 37689310]; HMG20A (BioGRID) [PMID 37689310]; HNRNPA1 (BioGRID) [PMID 37689310]; HNRNPA2B1 (BioGRID) [PMID 37689310]; HNRNPA3 (BioGRID) [PMID 37689310]; HNRNPAB (BioGRID) [PMID 37689310]; HNRNPC (BioGRID) [PMID 35831314]; HNRNPD (BioGRID) [PMID 37689310]; HNRNPDL (BioGRID) [PMID 37689310]; HNRNPH1 (BioGRID) [PMID 37689310]; HNRNPH3 (BioGRID) [PMID 37689310]; HNRNPL (BioGRID) [PMID 37689310]; HNRNPUL1 (BioGRID) [PMID 37689310]; HNRNPUL2 (BioGRID) [PMID 37689310]; HSPG2 (BioGRID) [PMID 37689310]; HTATSF1 (BioGRID) [PMID 37689310].
SNRNP40 interacts with IK (BioGRID) [PMID 33961781]; ILF3 (BioGRID) [PMID 37689310]; IMP3 (BioGRID) [PMID 37689310]; INTS4 (BioGRID) [PMID 37689310]; INTS9 (BioGRID) [PMID 37689310]; IPMK (BioGRID) [PMID 37689310]; ISY1 (IntAct/BioGRID) [PMID 26186194, 28514442, 33961781]; ITSN2 (BioGRID) [PMID 32203420]; JADE3 (BioGRID) [PMID 37689310]; JUN (IntAct) [PMID 25609649]; KDM2A (BioGRID) [PMID 37689310]; KDM3A (BioGRID) [PMID 37689310]; KEAP1 (BioGRID) [PMID 37689310]; KHDC4 (BioGRID) [PMID 37689310]; KHDRBS1 (BioGRID) [PMID 37689310]; KHSRP (BioGRID) [PMID 37689310]; KIF20A (BioGRID) [PMID 31586073]; KIN (BioGRID) [PMID 37689310]; KMT2A (BioGRID) [PMID 37689310]; KMT2B (BioGRID) [PMID 37689310]; KNL1 (BioGRID) [PMID 37689310]; KNOP1 (BioGRID) [PMID 37689310]; KPNA3 (BioGRID) [PMID 37689310]; KPNA6 (BioGRID) [PMID 37689310]; KPRP (BioGRID) [PMID 37689310].
SNRNP40 interacts with KRI1 (BioGRID) [PMID 37689310]; KRT6B (BioGRID) [PMID 37689310]; LARP7 (BioGRID) [PMID 37689310]; LAS1L (BioGRID) [PMID 37689310]; LENG8 (BioGRID) [PMID 37689310]; LGALS1 (BioGRID) [PMID 37689310]; LMNA (BioGRID) [PMID 25948554]; LMNB1 (BioGRID) [PMID 35271311]; LRRK2 (IntAct/BioGRID) [PMID 31046837]; LSM1 (BioGRID) [PMID 29395067]; LSM2 (BioGRID) [PMID 29395067]; LSM4 (BioGRID) [PMID 29395067, 37689310]; LUC7L3 (BioGRID) [PMID 37689310]; MACROH2A1 (BioGRID) [PMID 37689310]; MAD2L2 (BioGRID) [PMID 37689310]; MAGEA6 (IntAct/BioGRID) [PMID 17353931]; MAGOH (IntAct/BioGRID) [PMID 23084401]; MAGOHB (IntAct) [PMID 28502770]; MAK16 (BioGRID) [PMID 37689310]; MAPRE1 (BioGRID) [PMID 35271311]; MASTL (BioGRID) [PMID 37689310]; MAX (BIND) [PMID 12808131]; MBNL1 (BioGRID) [PMID 37689310]; MCM4 (BioGRID) [PMID 37689310]; MCM7 (BioGRID) [PMID 37689310].
SNRNP40 interacts with MDC1 (BioGRID) [PMID 22990118]; MED12 (BioGRID) [PMID 37689310]; MEN1 (BioGRID) [PMID 35850772]; MEPCE (BioGRID) [PMID 37689310]; MGA (BioGRID) [PMID 37689310]; MIDEAS (BioGRID) [PMID 37689310]; MIS18BP1 (BioGRID) [PMID 37689310]; MKI67 (BioGRID) [PMID 37689310]; MLLT6 (BioGRID) [PMID 37689310]; MNAT1 (BioGRID) [PMID 37689310]; MOV10 (BioGRID) [PMID 22658674]; MPHOSPH10 (BioGRID) [PMID 37689310]; MSRB3 (BioGRID) [PMID 37689310]; MTA1 (BioGRID) [PMID 37689310]; MTDH (BioGRID) [PMID 22199357]; MTREX (BioGRID) [PMID 37689310]; MYBL2 (BioGRID) [PMID 37689310]; MYC (BIND/BioGRID) [PMID 12808131, 29467282, 35013218]; MYCN (BioGRID) [PMID 35013218]; MYL6 (BioGRID) [PMID 37689310]; MYO1E (BioGRID) [PMID 35831314]; MYSM1 (BioGRID) [PMID 37689310]; NCBP1 (IntAct) [PMID 32960270]; NCBP3 (IntAct) [PMID 32960270]; NCDN (BioGRID) [PMID 33961781].
SNRNP40 interacts with NCOA5 (BioGRID) [PMID 37689310]; NCOR1 (BioGRID) [PMID 37689310]; NCOR2 (BioGRID) [PMID 37689310]; NEPRO (BioGRID) [PMID 37689310]; NFATC2IP (BioGRID) [PMID 37689310]; NFIA (BioGRID) [PMID 37689310]; NFIC (BioGRID) [PMID 37689310]; NFRKB (BioGRID) [PMID 37689310]; NIFK (BioGRID) [PMID 37689310]; NKAPD1 (BioGRID) [PMID 37689310]; NKRF (BioGRID) [PMID 37689310]; NKTR (BioGRID) [PMID 37689310]; NMRAL1 (BioGRID) [PMID 31796584]; NOC3L (BioGRID) [PMID 37689310]; NOL10 (BioGRID) [PMID 37689310]; NOL11 (BioGRID) [PMID 37689310]; NOL6 (BioGRID) [PMID 37689310]; NOL8 (BioGRID) [PMID 34133714, 37689310]; NOL9 (BioGRID) [PMID 37689310]; NOP14 (BioGRID) [PMID 37689310]; NOP53 (BioGRID) [PMID 37689310]; NOP56 (BioGRID) [PMID 37689310]; NOP58 (BioGRID) [PMID 37689310]; NOSIP (BioGRID) [PMID 37689310]; NPAT (BioGRID) [PMID 37689310].
SNRNP40 interacts with NPC1 (BioGRID) [PMID 33144569]; NPM1 (BioGRID) [PMID 18212063, 37689310]; NR0B1 (BioGRID) [PMID 37689310]; NR2C1 (BioGRID) [PMID 37689310]; NR2C2 (BioGRID) [PMID 30463901, 37689310]; NSD2 (BioGRID) [PMID 37689310]; NSD3 (BioGRID) [PMID 37689310]; NUDCD2 (BioGRID) [PMID 37689310]; NUDCD3 (BioGRID) [PMID 37689310]; NUFIP1 (BioGRID) [PMID 37689310]; NUMA1 (BioGRID) [PMID 37689310]; NUPR1 (BioGRID) [PMID 32780723]; NXF1 (BioGRID) [PMID 22658674]; OBSL1 (BioGRID) [PMID 24711643]; ODF2 (IntAct) [PMID 35709258]; ORC3 (BioGRID) [PMID 37689310]; PABIR2 (BioGRID) [PMID 37689310]; PAF1 (BioGRID) [PMID 37689310]; PAPOLG (BioGRID) [PMID 37689310]; PAXBP1 (IntAct/BioGRID) [PMID 26186194, 28514442, 33961781, 37689310]; PDCD11 (BioGRID) [PMID 37689310]; PDLIM1 (BioGRID) [PMID 37689310]; PDZD8 (BioGRID) [PMID 35271311]; PELP1 (BioGRID) [PMID 37689310]; PFDN1 (BioGRID) [PMID 33961781].
SNRNP40 interacts with PFDN2 (IntAct/BioGRID) [PMID 17353931, 37689310]; PFDN5 (BioGRID) [PMID 37689310]; PFDN6 (BioGRID) [PMID 37689310]; PHAX (BioGRID) [PMID 35831314]; PHC3 (BioGRID) [PMID 37689310]; PHF10 (BioGRID) [PMID 37689310]; PHF12 (BioGRID) [PMID 37689310]; PHF20L1 (BioGRID) [PMID 37689310]; PHF21A (BioGRID) [PMID 37689310]; PHF5A (IntAct) [PMID 33509932]; PHF8 (BioGRID) [PMID 37689310]; PHRF1 (BioGRID) [PMID 37689310]; PINX1 (BioGRID) [PMID 37689310]; PLEKHA4 (BioGRID) [PMID 31091453]; PLRG1 (IntAct/BioGRID) [PMID 28502770, 33509932, 37689310]; PML (BioGRID) [PMID 18212063]; PMS1 (BioGRID) [PMID 37689310]; PNISR (BioGRID) [PMID 37689310]; PNN (BioGRID) [PMID 37689310]; POGZ (BioGRID) [PMID 37689310]; POLA1 (BioGRID) [PMID 37689310]; POLD1 (BioGRID) [PMID 37689310]; POLDIP3 (BioGRID) [PMID 37689310]; POLH (BioGRID) [PMID 37689310]; POLR1E (BioGRID) [PMID 37689310].
SNRNP40 interacts with POLR3C (BioGRID) [PMID 26344197]; POM121 (BioGRID) [PMID 37689310]; POM121C (BioGRID) [PMID 37689310]; POP1 (BioGRID) [PMID 35831314]; PPIE (IntAct/BioGRID) [PMID 27684187, 28514442, 33961781, 37689310]; PPIL1 (IntAct) [PMID 28502770]; PPIL2 (IntAct/BioGRID) [PMID 33509932, 37689310]; PPP1CA (BioGRID) [PMID 37689310]; PPP1CC (BioGRID) [PMID 37689310]; PPP1R8 (BioGRID) [PMID 37689310]; PPWD1 (BioGRID) [PMID 37689310]; PQBP1 (BioGRID) [PMID 37689310]; PRC1 (BioGRID) [PMID 31586073]; PRCC (BioGRID) [PMID 37689310]; PRDM10 (BioGRID) [PMID 37689310]; PRIM2 (BioGRID) [PMID 37689310]; PRKAR1A (IntAct/BioGRID) [PMID 31980649]; PRKN (IntAct/BioGRID) [PMID 32814053, 35256949, 35509820]; PRKRIP1 (IntAct) [PMID 28502770]; PRMT1 (BioGRID) [PMID 37689310]; PRP4K (IntAct/BioGRID) [PMID 23602568, 35271311, 37689310]; PRPF18 (BioGRID) [PMID 37689310]; PRPF19 (IntAct/BioGRID) [PMID 28502770, 29395067, 37689310]; PRPF3 (IntAct/BioGRID) [PMID 26186194, 28514442, 33961781, 35271311, 37689310]; PRPF31 (BioGRID) [PMID 26186194, 37689310].
SNRNP40 interacts with PRPF4 (IntAct/BioGRID) [PMID 19615732, 28514442, 33961781, 35271311, 37689310]; PRPF40A (BioGRID) [PMID 37689310]; PRPF40B (BioGRID) [PMID 37689310]; PRPF6 (IntAct/BioGRID/HPRD) [PMID 10788320, 17353931, 26186194, 28514442, 33961781, 35271311 and 1 more]; PRPF8 (IntAct/BioGRID) [PMID 9774689, 16723661, 17353931, 22939629, 26186194, 26344197 and 8 more]; PTBP1 (BioGRID) [PMID 37689310]; PTBP2 (BioGRID) [PMID 37689310]; PTPN2 (BioGRID) [PMID 37689310]; QKI (BioGRID) [PMID 37689310]; QRICH1 (BioGRID) [PMID 37689310]; RACK1 (BioGRID) [PMID 37689310]; RAD18 (BioGRID) [PMID 31076518]; RAF1 (BioGRID) [PMID 36244648]; RALY (BioGRID) [PMID 22939629, 35831314, 37689310]; RARA (BioGRID) [PMID 18212063, 37689310]; RAVER1 (BioGRID) [PMID 37689310]; RAVER2 (BioGRID) [PMID 37689310]; RBBP6 (BioGRID) [PMID 37689310]; RBBP8 (BioGRID) [PMID 37689310]; RBFOX2 (BioGRID) [PMID 37689310]; RBL1 (BioGRID) [PMID 37689310]; RBM10 (BioGRID) [PMID 37689310]; RBM11 (BioGRID) [PMID 37689310]; RBM12B (BioGRID) [PMID 37689310]; RBM14 (BioGRID) [PMID 37689310].
SNRNP40 interacts with RBM15 (BioGRID) [PMID 37689310]; RBM17 (BioGRID) [PMID 37689310]; RBM20 (BioGRID) [PMID 37689310]; RBM22 (IntAct/BioGRID) [PMID 28502770, 33961781, 37689310]; RBM28 (BioGRID) [PMID 37689310]; RBM39 (BioGRID) [PMID 28302793, 35271311, 37689310]; RBM41 (BioGRID) [PMID 37689310]; RBM42 (BioGRID) [PMID 26186194, 35271311, 37689310]; RBM48 (IntAct) [PMID 33509932]; RBM5 (BioGRID) [PMID 37689310]; RBM6 (BioGRID) [PMID 35271311, 37689310]; RBM8A (IntAct) [PMID 28502770]; RBMX (BioGRID) [PMID 37689310]; RBMX2 (IntAct) [PMID 33509932]; RC3H1 (BioGRID) [PMID 30209976]; RC3H2 (BioGRID) [PMID 30209976]; RCC2 (BioGRID) [PMID 37689310]; RECQL5 (BioGRID) [PMID 37689310]; REXO4 (BioGRID) [PMID 37689310]; RFC1 (BioGRID) [PMID 37689310]; RNF113A (IntAct) [PMID 33509932]; RNGTT (BioGRID) [PMID 37689310]; RNPC3 (BioGRID) [PMID 37689310]; RNU4ATAC (BioGRID) [PMID 11971955]; RNU6ATAC (BioGRID) [PMID 11971955].
SNRNP40 interacts with RO60 (BioGRID) [PMID 35831314]; RP9 (BioGRID) [PMID 37689310]; RPA1 (BioGRID) [PMID 24332808]; RPA2 (BioGRID) [PMID 24332808]; RPA3 (BioGRID) [PMID 24332808]; RPL13A (BioGRID) [PMID 37689310]; RPL3 (BioGRID) [PMID 37689310]; RPL7A (BioGRID) [PMID 37689310]; RPL9 (BioGRID) [PMID 37689310]; RPL9P7 (BioGRID) [PMID 37689310]; RPL9P8 (BioGRID) [PMID 37689310]; RPP38 (BioGRID) [PMID 37689310]; RRP1B (BioGRID) [PMID 37689310]; RRS1 (BioGRID) [PMID 37689310]; RSBN1 (BioGRID) [PMID 37689310]; RSBN1L (BioGRID) [PMID 37689310]; RSF1 (BioGRID) [PMID 37689310]; RSL1D1 (BioGRID) [PMID 37689310]; RSRC1 (IntAct/BioGRID) [PMID 26186194, 28514442, 33961781]; RUVBL1 (BioGRID) [PMID 35831314]; SAGE1 (BioGRID) [PMID 37689310]; SART1 (BioGRID) [PMID 26186194, 33961781, 35271311]; SCAF1 (BioGRID) [PMID 37689310]; SCAF11 (BioGRID) [PMID 37689310]; SCAF4 (BioGRID) [PMID 37689310].
SNRNP40 interacts with SCAF8 (BioGRID) [PMID 37689310]; SCNM1 (IntAct) [PMID 33509932]; SENP1 (BioGRID) [PMID 37689310]; SENP6 (BioGRID) [PMID 37689310]; SETD2 (BioGRID) [PMID 37689310]; SETX (BioGRID) [PMID 37689310]; SF3A1 (BioGRID) [PMID 35271311, 37689310]; SF3A2 (BioGRID) [PMID 35271311]; SF3A3 (BioGRID) [PMID 37689310]; SF3B1 (IntAct/BioGRID) [PMID 17353931, 33509932, 35271311]; SF3B2 (IntAct) [PMID 33509932]; SF3B3 (IntAct) [PMID 33509932]; SF3B4 (IntAct) [PMID 33509932]; SF3B5 (IntAct) [PMID 33509932]; SF3B6 (IntAct/BioGRID) [PMID 33509932, 37689310]; SFR1 (BioGRID) [PMID 37689310]; SFSWAP (BioGRID) [PMID 37689310]; SLBP (BioGRID) [PMID 37689310]; SLC4A1AP (BioGRID) [PMID 37689310]; SLFN11 (BioGRID) [PMID 33536335]; SLU7 (IntAct/BioGRID) [PMID 28502770, 37689310]; SMARCA1 (BioGRID) [PMID 37689310]; SMARCA4 (BioGRID) [PMID 37689310]; SMARCAD1 (BioGRID) [PMID 37689310]; SMARCAL1 (BioGRID) [PMID 37689310].
SNRNP40 interacts with SMARCC1 (BioGRID) [PMID 37689310]; SMARCC2 (BioGRID) [PMID 37689310]; SNCA (BioGRID) [PMID 36634849]; SNIP1 (IntAct/BioGRID) [PMID 30404004, 33509932]; SNRNP200 (IntAct/BioGRID) [PMID 9774689, 16723661, 17353931, 22939629, 26186194, 26344197 and 7 more]; SNRNP27 (IntAct/BioGRID) [PMID 26186194, 28514442, 33961781]; SNRNP70 (BioGRID) [PMID 29802200]; SNRPA (BioGRID) [PMID 35271311, 37689310]; SNRPA1 (IntAct/BioGRID) [PMID 28502770, 37689310]; SNRPB (IntAct/BioGRID) [PMID 28502770, 33509932, 33961781, 35271311]; SNRPB2 (IntAct/BioGRID) [PMID 17353931, 28502770, 35271311, 37689310]; SNRPC (BioGRID) [PMID 35271311, 37689310]; SNRPD1 (IntAct/BioGRID) [PMID 26186194, 28502770, 33509932, 37689310]; SNRPD2 (IntAct/BioGRID) [PMID 26186194, 28502770, 28514442, 33509932, 35271311, 37689310]; SNRPD3 (IntAct/BioGRID) [PMID 28502770, 33509932, 37689310]; SNRPE (IntAct/BioGRID) [PMID 22939629, 28502770, 28514442, 33509932, 33961781, 37689310]; SNRPF (IntAct/BioGRID) [PMID 28502770, 28514442, 33509932, 33961781, 35271311, 37689310]; SNRPG (IntAct/BioGRID) [PMID 28502770, 33509932, 37689310]; SNRPN (BioGRID) [PMID 37689310]; SNW1 (IntAct/BioGRID) [PMID 20467437, 28502770, 33509932, 33961781, 37689310]; SON (BioGRID) [PMID 37689310]; SPEN (BioGRID) [PMID 37689310]; SPTY2D1 (BioGRID) [PMID 37689310]; SRBD1 (BioGRID) [PMID 37689310]; SREK1 (BioGRID) [PMID 26344197, 37689310].
SNRNP40 interacts with SRPK1 (IntAct/BioGRID) [PMID 32707033]; SRPK2 (IntAct/BioGRID) [PMID 32707033]; SRRM1 (IntAct/BioGRID) [PMID 16159877, 33509932, 37689310]; SRRM2 (IntAct/BioGRID) [PMID 28502770, 33509932, 37689310]; SRRT (BioGRID) [PMID 35271311, 37689310]; SRSF10 (BioGRID) [PMID 37689310]; SRSF3 (BioGRID) [PMID 37689310]; SRSF6 (BioGRID) [PMID 37689310]; SRSF7 (BioGRID) [PMID 37689310]; SSRP1 (BioGRID) [PMID 35271311, 37689310]; STIP1 (BioGRID) [PMID 33239621]; STRBP (BioGRID) [PMID 37689310]; SUGP1 (BioGRID) [PMID 37689310]; SUGP2 (BioGRID) [PMID 37689310]; SUPT16H (BioGRID) [PMID 37689310]; SUPT5H (BioGRID) [PMID 35271311, 37689310]; SUPT6H (BioGRID) [PMID 37689310]; SURF4 (BioGRID) [PMID 37689310]; SURF6 (BioGRID) [PMID 37689310]; SUZ12 (BioGRID) [PMID 24457600]; SYF2 (IntAct/BioGRID) [PMID 28502770, 33961781]; TADA3 (BioGRID) [PMID 37689310]; TAF1 (BIND) [PMID 12808131]; TAF15 (BioGRID) [PMID 29884807, 37689310]; TAF4 (BioGRID) [PMID 37689310].
SNRNP40 interacts with TAF9B (BioGRID) [PMID 37689310]; TASOR (BioGRID) [PMID 37689310]; TASOR2 (BioGRID) [PMID 37689310]; TBL1X (BioGRID) [PMID 22939629]; TBL3 (BioGRID) [PMID 37689310]; TCEA1 (BioGRID) [PMID 37689310]; TCERG1 (BioGRID) [PMID 37689310]; TCF12 (BioGRID) [PMID 37689310]; TCF20 (BioGRID) [PMID 37689310]; TCOF1 (BioGRID) [PMID 37689310]; TCP1 (BioGRID) [PMID 37689310]; TENT4B (BioGRID) [PMID 37689310]; TEX10 (BioGRID) [PMID 37689310]; TFDP1 (BioGRID) [PMID 37689310]; TFIP11 (IntAct/BioGRID) [PMID 26186194, 28514442, 33961781, 37689310]; TKT (BioGRID) [PMID 37689310]; TLK1 (BioGRID) [PMID 37689310]; TLK2 (BioGRID) [PMID 37689310]; TMSB10 (BioGRID) [PMID 37689310]; TNKS2 (IntAct/BioGRID) [PMID 30021884]; TOE1 (BioGRID) [PMID 37689310]; TONSL (BioGRID) [PMID 37689310]; TOP1 (BioGRID) [PMID 35271311]; TOP2A (BioGRID) [PMID 37689310]; TOP2B (BioGRID) [PMID 37689310].
SNRNP40 interacts with TOP3B (IntAct/BioGRID) [PMID 24981860]; TRIM24 (BioGRID) [PMID 37689310]; TRIM67 (BioGRID) [PMID 36215168]; TRMT1L (BioGRID) [PMID 37689310]; TSSC4 (IntAct/BioGRID) [PMID 26186194, 28514442, 28561026, 33961781]; TTC14 (BioGRID) [PMID 37689310]; TTN (BioGRID) [PMID 37689310]; TUBA1B (BioGRID) [PMID 35831314]; TXNL1 (BioGRID) [PMID 37689310]; TXNL4A (IntAct/BioGRID) [PMID 26186194, 28514442, 33961781, 35271311]; U2AF2 (BioGRID) [PMID 35271311]; UBC (BioGRID) [PMID 37689310]; UBN1 (BioGRID) [PMID 37689310]; UBN2 (BioGRID) [PMID 37689310]; UBR5 (BioGRID) [PMID 37689310]; UBTF (BioGRID) [PMID 37689310]; UBXN7 (BioGRID) [PMID 37689310]; URB1 (BioGRID) [PMID 37689310]; USP14 (BioGRID) [PMID 30425250]; USP15 (BioGRID) [PMID 35831314]; USP36 (BioGRID) [PMID 37689310]; USP37 (BioGRID) [PMID 26299517]; USP39 (IntAct/BioGRID) [PMID 19615732, 33961781, 35271311, 37689310]; USP42 (BioGRID) [PMID 37689310]; USP48 (BioGRID) [PMID 37689310].
SNRNP40 interacts with UTP3 (BioGRID) [PMID 37689310]; VAMP5 (IntAct/BioGRID) [PMID 30833792]; VARS1 (BioGRID) [PMID 35831314]; VBP1 (BioGRID) [PMID 37689310]; VCP (BioGRID) [PMID 37689310]; VEZF1 (BioGRID) [PMID 37689310]; VIRMA (BioGRID) [PMID 29507755]; VPS72 (BioGRID) [PMID 37689310]; WAC (BioGRID) [PMID 37689310]; WBP11 (BioGRID) [PMID 37689310]; WBP4 (BioGRID) [PMID 37689310]; WDR3 (BioGRID) [PMID 37689310]; WDR36 (BioGRID) [PMID 37689310]; WDR43 (BioGRID) [PMID 37689310]; WDR5 (IntAct/BioGRID) [PMID 17041588, 37689310]; WDR83 (BioGRID) [PMID 33961781]; WIZ (BioGRID) [PMID 37689310]; WRN (BioGRID) [PMID 37689310]; WRNIP1 (BioGRID) [PMID 37689310]; XAB2 (IntAct/BioGRID) [PMID 28502770, 33961781, 37689310]; XPC (BioGRID) [PMID 37689310]; XPO1 (BioGRID) [PMID 26673895]; XRCC1 (BioGRID) [PMID 37689310]; XRN2 (BioGRID) [PMID 37689310]; YEATS2 (BioGRID) [PMID 37689310].
SNRNP40 interacts with YJU2 (BioGRID) [PMID 37689310]; YTHDC1 (BioGRID) [PMID 37689310]; YWHAZ (IntAct/BioGRID) [PMID 26496610]; YY1 (BioGRID) [PMID 37689310]; ZBTB11 (BioGRID) [PMID 37689310]; ZBTB21 (BioGRID) [PMID 37689310]; ZBTB4 (BioGRID) [PMID 37689310]; ZBTB9 (BioGRID) [PMID 37689310]; ZC3H13 (BioGRID) [PMID 37689310]; ZC3H18 (BioGRID) [PMID 29298432, 37689310]; ZC3H4 (BioGRID) [PMID 37689310]; ZCCHC7 (BioGRID) [PMID 37689310]; ZDBF2 (BioGRID) [PMID 37689310]; ZDHHC5 (IntAct) [PMID 31402609]; ZFC3H1 (BioGRID) [PMID 37689310]; ZFHX3 (BioGRID) [PMID 37689310]; ZGPAT (BioGRID) [PMID 28878014]; ZHX2 (BioGRID) [PMID 37689310]; ZKSCAN4 (BioGRID) [PMID 37689310]; ZMIZ2 (BioGRID) [PMID 37689310]; ZMYM1 (BioGRID) [PMID 37689310]; ZNF131 (BioGRID) [PMID 37689310]; ZNF207 (BioGRID) [PMID 37689310]; ZNF217 (BioGRID) [PMID 37689310]; ZNF280C (BioGRID) [PMID 37689310].
SNRNP40 interacts with ZNF280D (BioGRID) [PMID 37689310]; ZNF281 (BioGRID) [PMID 37689310]; ZNF316 (BioGRID) [PMID 37689310]; ZNF318 (BioGRID) [PMID 37689310]; ZNF326 (BioGRID) [PMID 37689310]; ZNF362 (BioGRID) [PMID 37689310]; ZNF384 (BioGRID) [PMID 37689310]; ZNF451 (BioGRID) [PMID 37689310]; ZNF462 (BioGRID) [PMID 37689310]; ZNF512 (BioGRID) [PMID 37689310]; ZNF532 (BioGRID) [PMID 37689310]; ZNF608 (BioGRID) [PMID 37689310]; ZNF609 (BioGRID) [PMID 37689310]; ZNF644 (BioGRID) [PMID 37689310]; ZNF667 (BioGRID) [PMID 37689310]; ZNF830 (BioGRID) [PMID 37689310]; ZNHIT2 (IntAct/BioGRID) [PMID 26186194, 28514442, 28561026, 33961781]; ZRANB1 (BioGRID) [PMID 35944360].
SNRNP40 is in a complex with ACIN1 (CORUM) [PMID 12226669]; ALYREF (CORUM) [PMID 11991638, 12226669]; AQR (CORUM) [PMID 11991638, 12226669]; BCAS2 (CORUM) [PMID 12226669]; BUD13 (CORUM) [PMID 12226669]; BUD31 (CORUM) [PMID 12226669]; CACTIN (CORUM) [PMID 11991638, 12226669]; CD2BP2 (CORUM) [PMID 12226669]; CDC40 (CORUM) [PMID 11991638, 12226669]; CDC5L (CORUM) [PMID 11991638, 12226669]; CDK12 (CORUM) [PMID 12226669]; CFAP20 (CORUM) [PMID 12226669]; CIRBP (CORUM) [PMID 12226669]; CPSF6 (CORUM) [PMID 12226669]; CRNKL1 (CORUM) [PMID 11991638, 12226669]; CTNNBL1 (CORUM) [PMID 12226669]; CUL4A (CORUM) [PMID 17041588]; CWC15 (CORUM) [PMID 11991638, 12226669]; CWC22 (CORUM) [PMID 11991638, 12226669]; CWC27 (CORUM) [PMID 11991638]; DDB1 (CORUM) [PMID 17041588]; DDX17 (CORUM) [PMID 12226669]; DDX23 (IntAct/CORUM) [PMID 11991638, 12226669, 14681455, 26912367, 30765414, 30975767]; DDX39B (CORUM) [PMID 12226669]; DDX3X (CORUM) [PMID 12226669].
SNRNP40 is in a complex with DDX41 (CORUM) [PMID 11991638, 12226669]; DDX46 (CORUM) [PMID 12226669]; DDX5 (CORUM) [PMID 11991638, 12226669]; DHX15 (CORUM) [PMID 12226669]; DHX16 (CORUM) [PMID 12226669]; DHX35 (CORUM) [PMID 11991638]; DHX38 (CORUM) [PMID 11991638, 12226669]; DHX8 (CORUM) [PMID 11991638, 12226669]; DHX9 (CORUM) [PMID 12226669]; DNAJC8 (CORUM) [PMID 12226669]; EFTUD2 (IntAct/CORUM) [PMID 11991638, 12226669, 14681455, 26912367, 30765414, 30975767]; EIF4A3 (CORUM) [PMID 11991638, 12226669]; ESS2 (CORUM) [PMID 11991638, 12226669]; FRG1 (CORUM) [PMID 11991638]; GPATCH1 (CORUM) [PMID 11991638]; HNRNPA1 (CORUM) [PMID 11991638]; HNRNPA2B1 (CORUM) [PMID 11991638]; HNRNPA3 (CORUM) [PMID 11991638]; HNRNPC (CORUM) [PMID 11991638]; HNRNPF (CORUM) [PMID 11991638]; HNRNPH1 (CORUM) [PMID 11991638]; HNRNPK (CORUM) [PMID 11991638]; HNRNPM (CORUM) [PMID 11991638]; HNRNPR (CORUM) [PMID 11991638]; HNRNPU (CORUM) [PMID 11991638].
SNRNP40 is in a complex with HTATSF1 (CORUM) [PMID 12226669]; IGF2BP3 (CORUM) [PMID 12226669]; IK (CORUM) [PMID 12226669]; ISY1 (CORUM) [PMID 11991638, 12226669]; LSM2 (IntAct/CORUM) [PMID 11991638, 12226669, 14681455, 26912367, 30765414, 30975767]; LSM3 (IntAct/CORUM) [PMID 11991638, 12226669, 14681455, 26912367, 30765414, 30975767]; LSM4 (IntAct/CORUM) [PMID 12226669, 14681455, 26912367, 30765414, 30975767]; LSM5 (IntAct) [PMID 14681455, 26912367, 30765414, 30975767]; LSM6 (IntAct/CORUM) [PMID 12226669, 14681455, 26912367, 30765414, 30975767]; LSM7 (IntAct/CORUM) [PMID 12226669, 14681455, 26912367, 30765414, 30975767]; LSM8 (IntAct) [PMID 14681455, 26912367, 30765414, 30975767]; LUC7L3 (CORUM) [PMID 12226669]; MAGOH (CORUM) [PMID 11991638, 12226669]; MFAP1 (CORUM) [PMID 12226669]; MOV10 (CORUM) [PMID 12226669]; MTREX (CORUM) [PMID 11991638, 12226669]; NCBP1 (CORUM) [PMID 12226669]; NCBP2 (CORUM) [PMID 12226669]; NUDT21 (CORUM) [PMID 12226669]; PABPC1 (CORUM) [PMID 11991638, 12226669]; PAXBP1 (CORUM) [PMID 12226669]; PLRG1 (CORUM) [PMID 11991638, 12226669]; PNN (CORUM) [PMID 11991638]; PPIE (CORUM) [PMID 11991638, 12226669]; PPIH (CORUM) [PMID 12226669].
SNRNP40 is in a complex with PPIL1 (CORUM) [PMID 11991638, 12226669]; PPIL2 (CORUM) [PMID 12226669]; PPIL3 (CORUM) [PMID 11991638, 12226669]; PPM1G (CORUM) [PMID 12226669]; PPWD1 (CORUM) [PMID 11991638, 12226669]; PRP4K (CORUM) [PMID 11991638, 12226669]; PRPF18 (CORUM) [PMID 12226669]; PRPF19 (CORUM) [PMID 11991638, 12226669]; PRPF3 (CORUM) [PMID 12226669]; PRPF31 (IntAct/CORUM) [PMID 12226669, 14681455, 26912367, 30765414, 30975767]; PRPF4 (IntAct/CORUM) [PMID 12226669, 14681455, 26912367, 30765414, 30975767]; PRPF40A (CORUM) [PMID 12226669]; PRPF6 (IntAct/CORUM) [PMID 11991638, 12226669, 14681455, 26912367, 30765414, 30975767]; PRPF8 (IntAct/CORUM) [PMID 11991638, 12226669, 14681455, 26912367, 30765414, 30975767]; PUF60 (CORUM) [PMID 12226669]; RALY (CORUM) [PMID 11991638]; RBM15 (CORUM) [PMID 12226669]; RBM17 (CORUM) [PMID 12226669]; RBM22 (CORUM) [PMID 11991638, 12226669]; RBM25 (CORUM) [PMID 12226669]; RBM39 (CORUM) [PMID 12226669]; RBM42 (IntAct) [PMID 14681455, 26912367, 30765414, 30975767]; RBM8A (CORUM) [PMID 11991638, 12226669]; RBMX (CORUM) [PMID 11991638]; RNPS1 (CORUM) [PMID 12226669].
SNRNP40 is in a complex with SART1 (IntAct/CORUM) [PMID 11991638, 12226669, 14681455, 26912367, 30765414, 30975767]; SF1 (CORUM) [PMID 12226669]; SF3A1 (CORUM) [PMID 11991638, 12226669]; SF3A2 (CORUM) [PMID 11991638, 12226669]; SF3A3 (CORUM) [PMID 11991638, 12226669]; SF3B1 (CORUM) [PMID 11991638, 12226669]; SF3B2 (CORUM) [PMID 11991638, 12226669]; SF3B3 (CORUM) [PMID 11991638, 12226669]; SF3B4 (CORUM) [PMID 12226669]; SF3B6 (CORUM) [PMID 12226669]; SLU7 (CORUM) [PMID 11991638, 12226669]; SMNDC1 (CORUM) [PMID 12226669]; SMU1 (CORUM) [PMID 12226669]; SNRNP200 (IntAct/CORUM) [PMID 11991638, 12226669, 14681455, 26912367, 30765414, 30975767]; SNRNP27 (IntAct/CORUM) [PMID 12226669, 14681455, 26912367, 30765414, 30975767]; SNRNP70 (CORUM) [PMID 12226669]; SNRPA (IntAct/CORUM) [PMID 12226669, 14681455, 26912367, 30765414, 30975767]; SNRPA1 (CORUM) [PMID 11991638, 12226669]; SNRPB (IntAct/CORUM) [PMID 11991638, 12226669, 14681455, 26912367, 30765414, 30975767]; SNRPB2 (CORUM) [PMID 11991638, 12226669]; SNRPC (CORUM) [PMID 12226669]; SNRPD1 (IntAct/CORUM) [PMID 11991638, 12226669, 14681455, 26912367, 30765414, 30975767]; SNRPD2 (IntAct/CORUM) [PMID 11991638, 12226669, 14681455, 26912367, 30765414, 30975767]; SNRPD3 (IntAct/CORUM) [PMID 11991638, 12226669, 14681455, 26912367, 30765414, 30975767]; SNRPE (IntAct/CORUM) [PMID 11991638, 12226669, 14681455, 26912367, 30765414, 30975767].
SNRNP40 is in a complex with SNRPF (IntAct/CORUM) [PMID 11991638, 12226669, 14681455, 26912367, 30765414, 30975767]; SNRPG (IntAct/CORUM) [PMID 11991638, 12226669, 14681455, 26912367, 30765414, 30975767]; SNU13 (IntAct/CORUM) [PMID 12226669, 14681455, 26912367, 30765414, 30975767]; SNW1 (CORUM) [PMID 11991638, 12226669]; SPEN (CORUM) [PMID 12226669]; SRRM1 (CORUM) [PMID 11991638, 12226669]; SRRM2 (CORUM) [PMID 11991638, 12226669]; SRRT (CORUM) [PMID 12226669]; SRSF1 (CORUM) [PMID 11991638, 12226669]; SRSF11 (CORUM) [PMID 12226669]; SRSF2 (CORUM) [PMID 12226669]; SRSF3 (CORUM) [PMID 12226669]; SRSF4 (CORUM) [PMID 12226669]; SRSF5 (CORUM) [PMID 12226669]; SRSF6 (CORUM) [PMID 12226669]; SRSF7 (CORUM) [PMID 12226669]; SRSF9 (CORUM) [PMID 12226669]; SYF2 (CORUM) [PMID 11991638, 12226669]; SYNCRIP (CORUM) [PMID 11991638]; TCERG1 (CORUM) [PMID 12226669]; TFIP11 (CORUM) [PMID 11991638, 12226669]; THOC1 (CORUM) [PMID 12226669]; THOC2 (CORUM) [PMID 12226669]; THOC3 (CORUM) [PMID 12226669]; THOC5 (CORUM) [PMID 12226669].
SNRNP40 is in a complex with THOC6 (CORUM) [PMID 12226669]; THOC7 (CORUM) [PMID 12226669]; TRA2B (CORUM) [PMID 12226669]; TRIR (CORUM) [PMID 12226669]; TXNL4A (IntAct/CORUM) [PMID 12226669, 14681455, 26912367, 30765414, 30975767]; U2AF1 (CORUM) [PMID 11991638, 12226669]; U2AF2 (CORUM) [PMID 12226669]; U2SURP (CORUM) [PMID 12226669]; USP39 (IntAct/CORUM) [PMID 12226669, 14681455, 26912367, 30765414, 30975767]; VIRMA (CORUM) [PMID 12226669]; WBP11 (CORUM) [PMID 12226669]; WDR83 (CORUM) [PMID 11991638]; WTAP (CORUM) [PMID 12226669]; XAB2 (CORUM) [PMID 11991638, 12226669]; ZCCHC8 (CORUM) [PMID 11991638]; ZNF207 (CORUM) [PMID 12226669].